microRNA set: TMEM64
Species: Homo sapiens
Database: miEAA, miRTarBase mature

microRNAs (69):
hsa-miR-548z, hsa-miR-4529-5p, hsa-miR-3166, hsa-miR-186-5p, hsa-miR-3922-5p, hsa-miR-106b-5p, hsa-miR-4666a-3p, hsa-miR-3944-5p, hsa-miR-548ah-3p, hsa-miR-4999-5p, hsa-miR-23b-3p, hsa-miR-655-3p, hsa-miR-19b-3p, hsa-miR-548aq-3p, hsa-miR-4438, hsa-miR-5704, hsa-miR-1295b-3p, hsa-miR-548j-3p, hsa-miR-20a-5p, hsa-miR-548x-3p, hsa-miR-4771, hsa-miR-548ae-3p, hsa-miR-7849-3p, hsa-miR-323b-3p, hsa-miR-526b-3p,
hsa-miR-218-5p, hsa-miR-4796-3p, hsa-miR-320a-3p, hsa-miR-1537-5p, hsa-miR-106a-5p, hsa-miR-19a-3p, hsa-miR-1273h-3p, hsa-miR-23a-3p, hsa-miR-548ah-5p, hsa-miR-221-3p, hsa-miR-3680-3p, hsa-miR-1276, hsa-miR-494-3p, hsa-miR-4311, hsa-miR-7156-3p, hsa-miR-7151-3p, hsa-miR-4717-5p, hsa-miR-5687, hsa-miR-548am-3p, hsa-miR-17-5p, hsa-miR-374c-5p, hsa-miR-7844-5p, hsa-miR-548bb-3p, hsa-miR-548d-3p, hsa-miR-181a-5p,
hsa-miR-4753-5p, hsa-miR-519d-3p, hsa-miR-15a-3p, hsa-miR-20b-5p, hsa-miR-3609, hsa-miR-583, hsa-miR-4718, hsa-miR-93-5p, hsa-miR-331-3p, hsa-let-7a-5p, hsa-miR-2054, hsa-miR-548aj-3p, hsa-miR-8068, hsa-miR-223-3p, hsa-miR-2113, hsa-miR-4328, hsa-miR-548ac, hsa-miR-605-5p, hsa-miR-548h-3p
